LINC00382
Homo sapiens, Enrichr library lncHUB lncRNA Co-Expression

Set type: genes whose expression correlates most with the named gene across public RNA-seq samples
Resource: https://amp.pharm.mssm.edu/lnchub/

Genes (100):
- AARSD1 (alanyl-tRNA synthetase domain containing 1)
- ADCK5 (aarF domain containing kinase 5)
- ALKBH7 (alkB homolog 7, RNA demethylase)
- ANKRD13C-DT (ANKRD13C divergent transcript)
- ARL6IP4 (ARF like GTPase 6 interacting protein 4)
- ATP5F1D (ATP synthase F1 subunit delta)
- AURKAIP1 (aurora kinase A interacting protein 1)
- BFSP2 (beaded filament structural protein 2)
- BRMS1 (BRMS1 transcriptional repressor and anoikis regulator)
- CCDC85B (coiled-coil domain containing 85B)
- CCS (copper chaperone for superoxide dismutase)
- CDPF1 (cysteine rich DPF motif domain containing 1)
- CFAP73 (cilia and flagella associated protein 73)
- CLN6 (CLN6 transmembrane ER protein)
- DNAJC4 (DnaJ heat shock protein family (Hsp40) member C4)
- DNLZ (DNL-type zinc finger)
- DOHH (deoxyhypusine hydroxylase)
- EDF1 (endothelial differentiation related factor 1)
- EEF1D (eukaryotic translation elongation factor 1 delta)
- EIF4EBP3 (eukaryotic translation initiation factor 4E binding protein 3)
- ENDOG (endonuclease G)
- ETV2 (ETS variant transcription factor 2)
- EXOSC4 (exosome component 4)
- FAM174C (family with sequence similarity 174 member C)
- GADD45GIP1 (GADD45G interacting protein 1)
- GAPDHS (glyceraldehyde-3-phosphate dehydrogenase, spermatogenic)
- HEXIM2 (HEXIM P-TEFb complex subunit 2)
- HSCB (HscB mitochondrial iron-sulfur cluster cochaperone)
- HSPB2 (heat shock protein family B (small) member 2)
- HSPB2-C11orf52 (HSPB2-C11orf52 readthrough (NMD candidate))
- INO80B (INO80 complex subunit B)
- LAMTOR2 (late endosomal/lysosomal adaptor, MAPK and MTOR activator 2)
- LENG1 (leukocyte receptor cluster member 1)
- LENG9 (leukocyte receptor cluster member 9)
- LRMDA (leucine rich melanocyte differentiation associated)
- LSMEM2 (leucine rich single-pass membrane protein 2)
- MACROD1 (mono-ADP ribosylhydrolase 1)
- MAP2K2 (mitogen-activated protein kinase kinase 2)
- MBLAC1 (metallo-beta-lactamase domain containing 1)
- MGMT (O-6-methylguanine-DNA methyltransferase)
- MICOS13 (mitochondrial contact site and cristae organizing system subunit 13)
- MPND (MPN domain containing)
- MRPL12 (mitochondrial ribosomal protein L12)
- MRPL23 (mitochondrial ribosomal protein L23)
- MRPL28 (mitochondrial ribosomal protein L28)
- MRPL41 (mitochondrial ribosomal protein L41)
- MRPL52 (mitochondrial ribosomal protein L52)
- MRPL53 (mitochondrial ribosomal protein L53)
- MRPL54 (mitochondrial ribosomal protein L54)
- MTLN (mitoregulin)
- MYG1 (MYG1 exonuclease)
- MYL5 (myosin light chain 5)
- NDUFAF8 (NADH:ubiquinone oxidoreductase complex assembly factor 8)
- NENF (neudesin neurotrophic factor)
- NFKBIL1 (NFKB inhibitor like 1)
- NUDT18 (nudix hydrolase 18)
- OR8I2 (olfactory receptor family 8 subfamily I member 2)
- P2RY11 (purinergic receptor P2Y11)
- PAM16 (presequence translocase associated motor 16)
- PAXX (PAXX non-homologous end joining factor)
- PET100 (PET100 cytochrome c oxidase chaperone)
- PEX16 (peroxisomal biogenesis factor 16)
- PIN4 (peptidylprolyl cis/trans isomerase, NIMA-interacting 4)
- PMFBP1 (polyamine modulated factor 1 binding protein 1)
- PNMA6A (PNMA family member 6A)
- POM121L12 (POM121 transmembrane nucleoporin like 12)
- PPIAL4H (peptidylprolyl isomerase A like 4H)
- PRR22 (proline rich 22)
- PRR5 (proline rich 5)
- PTDSS2 (phosphatidylserine synthase 2)
- PTGES3L-AARSD1 (PTGES3L-AARSD1 readthrough)
- RAD9A (RAD9 checkpoint clamp component A)
- REX1BD (required for excision 1-B domain containing)
- RPL36A (ribosomal protein L36a)
- RPS9 (ribosomal protein S9)
- RRP1 (ribosomal RNA processing 1)
- SGF29 (SAGA complex associated factor 29)
- SLX9 (SLX9 ribosome biogenesis factor)
- SNRNP35 (small nuclear ribonucleoprotein U11/U12 subunit 35)
- SSNA1 (SS nuclear autoantigen 1)
- STPG1 (sperm tail PG-rich repeat containing 1)
- SURF2 (surfeit 2)
- TEN1 (TEN1 subunit of CST complex)
- TPGS1 (tubulin polyglutamylase complex subunit 1)
- TRIR (telomerase RNA component interacting RNase)
- TSR3 (TSR3 ribosome maturation factor)
- UFSP1 (UFM1 specific peptidase 1)
- UNC5CL (unc-5 family C-terminal like)
- YBEY (ybeY metalloendoribonuclease)
- YJU2 (YJU2 splicing factor homolog)
- ZMAT5 (zinc finger matrin-type 5)
- ZNF205 (zinc finger protein 205)
- ZNF358 (zinc finger protein 358)
- ZNF408 (zinc finger protein 408)
- ZNF524 (zinc finger protein 524)
- ZNF581 (zinc finger protein 581)
- ZNF593 (zinc finger protein 593)
- ZNHIT1 (zinc finger HIT-type containing 1)
- ZNHIT2 (zinc finger HIT-type containing 2)
- ZRSR2 (zinc finger CCCH-type, RNA binding motif and serine/arginine rich 2)
